Wnt signaling pathway (GO:0016055)
Danio rerio, FishEnrichr library GO Biological Process GeneRIF Predicted zscore

Set type: genes predicted for the term from their co-expression with genes already linked to it

Genes (116):
akap12b, alcamb, amotl2a, apela, aplnrb, arf1, bmp2b, ccnd1, cdh5, cdkn1ca, cdx4, cenpw, cers2b, cldn5a, crabp2b, csad, ddx27, ddx39ab, dhfr, dkc1, dlc, dld, dpy30, dusp6, dvl2,
ednraa, efnb2b, ehd1b, eif4ebp3l, elavl1a, eng, etsrp, etv4, fbl, flt1, flt4, foxc1a, frem1b, fzd7a, gadd45ab, gar1, gata2a, gata6, gpc4, greb1, gsc, hdac1, her1, her7, her8a,
hes3, hnf1ba, hspb1, id1, igf2bp1, irx7, kdrl, kri1, krt8, lama1, lamb1a, lft1, meox1, metap2b, msgn1, msna, mych, myf5, nipblb, nkx2.7, nog1, nolc1, nop10, nucleolin, olig4,
otx2a, pcna, pes1, psenen, qkia, rap1aa, ren, ripply1, ruvbl2, ryk, sae1, selenoh, sfrp1a, slc16a1b, slc26a6l1, slc43a1a, slc4a2a, slc5a12, smarca4a, smo, snai1a, snu13b, snw1, sox18, sox19a,
sox3, sox7, sp5l, ssrp1a, stab2, szl, tbx16, tie1, tmem88a, tp53, utp25, vox, wls, wnt5b, yap1, ybx1
